ureter maturation
Homo sapiens, Gene Ontology annotations

A developmental process, independent of morphogenetic (shape) change, that is required for the ureter to attain its fully functional state. The ureter is a muscular tube that transports urine from the kidney to the urinary bladder or from the Malpighian tubule to the hindgut.

Identifier: GO:0035799
Parent terms: is a animal organ maturation; part of ureter development
Aspect: biological process
Evidence codes: ISS sequence or structural similarity

Genes annotated directly (1):
- PAX2 (paired box 2): involved in, ISS
